BIOCARTA_INSULIN_PATHWAY
Homo sapiens, MSigDB C2, Enrichment Map gene sets

Genes (17):
IRS1, CSNK2A1, MAP2K1, SLC2A4, PIK3R1, MAPK8, SOS1, GRB2, MAPK3, HRAS, INSR, JUN, RAF1, PTPN11, FOS, PIK3CA, SHC1
